# Ehlers-Danlos syndrome arthrochalasia type 1

Organism: Rattus norvegicus
Source: Alliance of Genome Resources disease annotations
Evidence codes: IEA electronic annotation

An Ehlers-Danlos syndrome that is characterized by hypermobility in infants with dislocations of both hips at birth and has material basis in heterozygous mutation in the COL1A1 gene on chromosome 17q21.

Associated genes (1):
- Col1a1 (collagen type I alpha 1 chain): implicated via orthology, IEA based on COL1A1 (Hsa)

Identifier: DOID:0080727
Synonyms: Arthrochalasis Multiplex Congenita; EDS7A; EDS VIIA; EDS VII, Mutant Procollagen Type; Ehlers-Danlos syndrome, arthrochalasia type; Ehlers-Danlos syndrome, type 7A
Parent terms: is a autosomal dominant disease; is a Ehlers-Danlos Syndrome Type 7
